Organism: Danio rerio
Source: FishEnrichr library GO Biological Process GeneRIF Predicted zscore
Set type: genes predicted for the term from their co-expression with genes already linked to it

Genes (72):
- ajuba (ajuba LIM protein)
- akt2 (AKT serine/threonine kinase 2)
- alcamb (activated leukocyte cell adhesion molecule b)
- amotl2a (angiomotin like 2a)
- arf1 (ARF GTPase 1)
- cad (carbamoyl-phosphate synthetase 2, aspartate transcarbamylase, and dihydroorotase)
- cdh2 (cadherin 2, type 1, N-cadherin (neuronal))
- cdk1 (cyclin dependent kinase 1)
- cdk2 (cyclin dependent kinase 2)
- cdkn1ca (cyclin dependent kinase inhibitor 1Ca)
- ctnna1 (catenin alpha 1)
- ctnnb2 (catenin, beta 2)
- cxadr (CXADR cell adhesion molecule)
- ddx39ab (DExD-box helicase 39Ab)
- dhfr (dihydrofolate reductase)
- dld (deltaD)
- dpy30 (dpy-30 histone methyltransferase complex regulatory subunit)
- dvl2 (dishevelled segment polarity protein 2)
- efnb2b (ephrin B2b)
- elavl1a (ELAV like RNA binding protein 1a)
- ephb4b (eph receptor B4b)
- esco2 (establishment of sister chromatid cohesion N-acetyltransferase 2)
- ewsr1a (EWS RNA binding protein 1a)
- fbl (fibrillarin rRNA 2'-O-methyltransferase)
- fgf3 (fibroblast growth factor 3)
- fzd7a (frizzled class receptor 7a)
- gar1 (GAR1 ribonucleoprotein)
- gata6 (GATA binding protein 6)
- gpc4 (glypican 4)
- gspt1l (G1 to S phase transition 1, like)
- hcfc1a (host cell factor C1a)
- hdac1 (histone deacetylase 1)
- hells (helicase, lymphoid specific)
- inppl1a (inositol polyphosphate phosphatase like 1a)
- jam3b (junctional adhesion molecule 3b)
- lamb1a (laminin subunit beta 1a)
- metap2b (methionyl aminopeptidase 2b)
- mthfd1b (methylenetetrahydrofolate dehydrogenase (NADP+ dependent) 1b)
- ncaph (non-SMC condensin I complex, subunit H)
- nog1 (noggin 1)
- nolc1 (nucleolar and coiled-body phosphoprotein 1)
- nucleolin (nucleolin multifunctional protein)
- panx1a (pannexin 1a)
- pard6gb (par-6 family cell polarity regulator gamma b)
- pcna (proliferating cell nuclear antigen)
- pes1 (pescadillo ribosomal biogenesis factor 1)
- prim1 (DNA primase subunit 1)
- prpf8 (pre-mRNA processing factor 8)
- racgap1 (Rac GTPase activating protein 1)
- rad21a (RAD21 cohesin complex component a)
- rarab (retinoic acid receptor, alpha b)
- rock2a (rho-associated, coiled-coil containing protein kinase 2a)
- ror2 (receptor tyrosine kinase-like orphan receptor 2)
- ruvbl2 (RuvB-like AAA ATPase 2)
- ryk (receptor like tyrosine kinase)
- sae1 (SUMO1 activating enzyme subunit 1)
- sec31a (SEC31 homolog A, COPII coat complex component)
- selenoh (selenoprotein H)
- slc16a1b (solute carrier family 16 member 1b)
- smad5 (SMAD family member 5)
- smarca4a (SWI/SNF related BAF chromatin remodeling complex subunit ATPase 4a)
- smo (smoothened, frizzled class receptor)
- snai1a (snail family zinc finger 1a)
- snu13b (SNU13 homolog, small nuclear ribonucleoprotein b (U4/U6.U5))
- ssrp1a (structure specific recognition protein 1a)
- sulf1 (sulfatase 1)
- ttk (ttk protein kinase)
- utp25 (UTP25 small subunit processor component)
- vangl2 (VANGL planar cell polarity protein 2)
- wls (Wnt ligand secretion mediator)
- wnt5b (wingless-type MMTV integration site family, member 5b)
- ybx1 (Y box binding protein 1)

Gene list: protein import into nucleus (GO:0006606)
